Organism: Homo sapiens
Source: Rat Genome Database disease ontology annotations
Evidence codes: IAGP association of genotype and phenotype

Genes annotated directly (1):
- PIK3CA (phosphatidylinositol-4,5-bisphosphate 3-kinase catalytic subunit alpha): IAGP from ClinVar PMID:20569675

Disease: dissociative disorder
A disease of mental health in which the normally well-integrated functions of memory, identity, perception, or consciousness are separated (dissociated).
Identifier: DOID:10935
Synonyms: dissociation; dissociative disease; dissociative disorders; Dissociative Hysteria; dissociative hysterias; Dissociative Reaction
Parent terms: is a disease of mental health
